# NECTIN1-AS1

Organism: Homo sapiens
Source: Enrichr library lncHUB lncRNA Co-Expression
Set type: genes whose expression correlates most with the named gene across public RNA-seq samples
Resource: https://amp.pharm.mssm.edu/lnchub/

Genes (100):
PRRC2C SPDYE1 BTBD18 PUS10 SLC60A2 ZBTB37 FSIP2 MYO9A RBM15 SLFNL1 SPDYE8 ZNF805 CHD2 OR5P3 ARHGAP32 AGO3 ZNF562 TCAF2 KANSL1 ZNF460 NEBL SPDYE6 TAS2R46 NFAT5 BIRC6
SPDYE5 SPDYE2B SPDYE2 RNASE3 TCAF2C TSSK4 TAS2R30 ZNF117 LTN1 OR13H1 ARL17A SPDYE21 ADGRG6 NECTIN4 ADAM20 GAN TSC22D2 CIMAP1A RGL4 CEBPE ARIH1 PEAK3 OR13D1 GRHL1 ZC3HAV1L
TMEM218 CHORDC1 TAS2R19 FNDC3B UNC13C NKTR CEP350 AGAP9 OR1L6 RFX7 TAS2R43 MGA GPR52 BRAF REL RO60 SPDYE9 IKZF2 ANKRD18A UBN2 AFF2 GABRE CHD9 LINGO3 UHMK1
TMEM202 MORC3 TAS2R50 GCNT7 POU5F2 RFX8 OCLM CTSW ADAM10 RAB44 ERV3-1 EBLN2 USP31 HSPH1 SPDYE16 CLK3 CCSER1 ANKRD61 ZNF66 BRWD1 RREB1 ATAD2B LCOR RC3H1 RABGAP1L
